immunodeficiency 41
Homo sapiens, Alliance of Genome Resources disease annotations

A combined immunodeficiency characterized by a defect in T cell regulation with proliferation of CD8+ T cells, impaired antibody specific responses, and elevated cytokines resulting in recurrent viral, fungal, and bacterial infections, lymphadenopathy, and variable autoimmune features that has material basis in homozygous or compound heterozygous mutation in the IL2RA gene on chromosome 10p15.1.

Identifier: DOID:0111968
Synonyms: CD25 Deficiency; deficiency of interleukin 2 receptor, alpha; IL2RA Deficiency; IMD41; immunodeficiency 41 with lymphoproliferation and autoimmunity; immunodeficiency due to CD25 deficiency
Parent terms: is a autosomal recessive disease; is a combined immunodeficiency
Evidence codes: IAGP association of genotype and phenotype

Associated genes (1):
- IL2RA (interleukin 2 receptor subunit alpha): implicated, IAGP
